# Fanconi renotubular syndrome 3

Organism: Homo sapiens
Source: Rat Genome Database disease ontology annotations
Evidence codes: IAGP association of genotype and phenotype

A Fanconi syndrome that is characterized by characterized by rickets, impaired growth, glucosuria, generalized aminoaciduria, phosphaturia, metabolic acidosis, and low molecular weight proteinuria and that has material basis in heterozygous mutation in the EHHADH gene on chromosome 3q27.

Genes annotated directly (1):
- EHHADH (enoyl-CoA hydratase and 3-hydroxyacyl CoA dehydrogenase): IAGP from ClinVar; IAGP from OMIM; IAGP from ClinVar PMID:25741868; 1 more

Identifier: DOID:0080759
Synonyms: EHHADH-RELATED CONDITION; Fanconi syndrome 3; FRTS3
Parent terms: is a autosomal dominant disease; is a Fanconi syndrome
